# malignant mesothelioma

Organism: Rattus norvegicus
Source: Rat Genome Database disease ontology annotations
Evidence codes: IEP expression pattern; ISO sequence orthology

A cell type cancer that has material basis in mesothelial tissue that develops from the thin layer of tissue that covers many of the internal organs. Exposure to airborne asbestos particles increases one's risk of developing malignant mesothelioma.

Genes annotated directly (120):
- Acvr1b (activin A receptor type 1B): ameliorates, ISO PMID:30061637
- Ada (adenosine deaminase): treatment, ISO PMID:17952507
- Adamts2 (ADAM metallopeptidase with thrombospondin type 1 motif, 2): ISO from CTD PMID:26139392
- Ago1 (argonaute RISC component 1): ISO from CTD PMID:25756049
- Ago2 (argonaute RISC catalytic component 2): ISO from CTD PMID:25756049
- Anxa2 (annexin A2): ISO from CTD PMID:20682992
- Apoa1 (apolipoprotein A1): ISO from CTD PMID:23056237
- Bap1 (BRCA1 associated deubiquitinase 1): ISO from CTD PMID:24928783; ISO PMID:24928783
- Bcl10 (BCL10, immune signaling adaptor): ISO from CTD; ISO from ClinVar; ISO from OMIM
- Bcl2 (BCL2, apoptosis regulator): ISO from CTD PMID:16850164
- C9 (complement C9): ISO from CTD PMID:23056237
- Calb2 (calbindin 2): ISO from CTD PMID:22784439
- Ccl27 (C-C motif chemokine ligand 27): ISO from CTD PMID:25162674
- Ccl3 (C-C motif chemokine ligand 3): ISO from CTD PMID:25162674
- Ccl5 (C-C motif chemokine ligand 5): ISO from CTD PMID:25162674
- Ccl7 (C-C motif chemokine ligand 7): ISO from CTD PMID:25162674
- Ccne2 (cyclin E2): ISO from CTD PMID:25756049
- Cd40 (CD40 molecule): treatment, ISO PMID:22002241
- Cdh5 (cadherin 5): ISO from CTD PMID:28377727
- Cdk6 (cyclin-dependent kinase 6): ISO from CTD PMID:25756049
- Cdkn1a (cyclin-dependent kinase inhibitor 1A): ISO from CTD PMID:11453316
- Cdkn2a (cyclin-dependent kinase inhibitor 2A): ISO from CTD PMID:19223589
- Cfap45 (cilia and flagella associated protein 45): ISO from CTD PMID:26928227
- Cldn10 (claudin 10): ISO from CTD PMID:28377727
- Cldn15 (claudin 15): ISO from CTD PMID:28377727
- Cldn4 (claudin 4): ISO from CTD PMID:28377727
- Cldn5 (claudin 5): ISO from CTD PMID:28377727
- Cldn8 (claudin 8): ISO from CTD PMID:28377727
- Clec11a (C-type lectin domain containing 11A): ISO from CTD PMID:25162674
- Col12a1 (collagen type XII alpha 1 chain): ISO from CTD PMID:25756049
- Copg1 (coat protein complex I subunit gamma 1): ISO from CTD PMID:26463840
- Csf1 (colony stimulating factor 1): ISO from CTD PMID:25162674
- Ctnnb1 (catenin beta 1): ISO from CTD PMID:22784439
- Cxcl12 (C-X-C motif chemokine ligand 12): ISO from CTD PMID:25162674
- Cxcl13 (C-X-C motif chemokine ligand 13): ISO from CTD PMID:23056237
- Cxcl9 (C-X-C motif chemokine ligand 9): ISO from CTD PMID:25162674
- Ddx3x (DEAD-box helicase 3, X-linked): ISO from CTD PMID:26928227
- Ddx51 (DEAD-box helicase 51): ISO from CTD PMID:26928227
- Efemp1 (EGF-like fibulin extracellular matrix protein 1): ISO from CTD PMID:27032653
- Egfr (epidermal growth factor receptor): ISO from CTD PMID:27032653
- Enox2 (ecto-NOX disulfide-thiol exchanger 2): ISO from CTD PMID:26807072
- Ephx1 (epoxide hydrolase 1): ISO from CTD PMID:16697254
- F9 (coagulation factor IX): ISO from CTD PMID:23056237
- Fgd6 (FYVE, RhoGEF and PH domain containing 6): ISO from CTD PMID:25756049
- Fgf18 (fibroblast growth factor 18): ISO from CTD PMID:25756049
- Fgf9 (fibroblast growth factor 9): ISO from CTD PMID:25756049
- Fn1 (fibronectin 1): ISO from CTD PMID:23056237
- Fth1 (ferritin heavy chain 1): ISO from CTD PMID:26818092
- Gpr27 (G protein-coupled receptor 27): ISO from CTD PMID:25756049
- Gpr37 (G protein-coupled receptor 37): ISO from CTD PMID:25756049
- Gstm1 (glutathione S-transferase mu 1): ISO from CTD PMID:16697254; ISO PMID:7606714
- Hdac4 (histone deacetylase 4): ISO from CTD PMID:25756049
- Heph (hephaestin): ISO from CTD PMID:26818092
- Hgf (hepatocyte growth factor): ISO from CTD PMID:25162674
- Htra1 (HtrA serine peptidase 1): disease progression, ISO PMID:18681782
- Icam2 (intercellular adhesion molecule 2): ISO from CTD PMID:23056237
- Ifng (interferon gamma): ISO from CTD PMID:25162674
- Igf2bp3 (insulin-like growth factor 2 mRNA binding protein 3): ISO from CTD PMID:23621518
- Il12b (interleukin 12B): ISO from CTD PMID:25162674
- Il1a (interleukin 1 alpha): ISO from CTD PMID:25162674
- Il2ra (interleukin 2 receptor subunit alpha): ISO from CTD PMID:25162674
- Il3 (interleukin 3): ISO from CTD PMID:25162674
- Il4 (interleukin 4): ISO from CTD PMID:25162674
- Il6 (interleukin 6): ISO from CTD PMID:25162674
- Ilk (integrin-linked kinase): ISO from CTD PMID:23045294
- Kat5 (lysine acetyltransferase 5): ISO from CTD PMID:26780987
- Kit (KIT proto-oncogene receptor tyrosine kinase): ISO from CTD PMID:23056237
- Limch1 (LIM and calponin homology domains 1): ISO from CTD PMID:25756049
- Lta (lymphotoxin alpha): ISO from CTD PMID:25162674
- Mcam (melanoma cell adhesion molecule): ISO from CTD PMID:22784439 | disease progression, IEP PMID:23621518
- Mdk (midkine): ISO from CTD PMID:23056237
- Met (MET proto-oncogene, receptor tyrosine kinase): ISO from CTD PMID:25756049
- Mif (macrophage migration inhibitory factor): ISO from CTD PMID:25162674
- Mir125a (microRNA 125a): ISO from CTD PMID:25756049
- Mir126a (microRNA 126a): ISO from CTD PMID:21483773
- Mir32 (microRNA 32): ISO from CTD PMID:27716620
- Mir484 (microRNA 484): ISO from CTD PMID:25756049
- Mlana (melan-A): ISO from CTD PMID:22784439
- Msln (mesothelin): ISO from CTD PMID:19190155
- Mtmr4 (myotubularin related protein 4): ISO from CTD PMID:25756049
- Muc1 (mucin 1, cell surface associated): ISO from CTD PMID:22784439
- Nanos1 (nanos C2HC-type zinc finger 1): ISO from CTD PMID:25756049
- Nat2 (N-acetyltransferase 2): ISO from CTD PMID:16697254 | susceptibility, ISO PMID:15993904
- Nf2 (NF2, moesin-ezrin-radixin like (MERLIN) tumor suppressor): ISO from CTD PMID:23435014; ISO PMID:32271879 | disease progression, ISO PMID:16166281
- Ngf (nerve growth factor): ISO from CTD PMID:25162674
- Osmr (oncostatin M receptor): ISO from CTD PMID:25756049
- Parp1 (poly (ADP-ribose) polymerase 1): ISO from CTD PMID:21543585
- Pdpn (podoplanin): ISO from CTD PMID:22784439
- Pllp (plasmolipin): ISO from CTD PMID:25756049
- Ptprf (protein tyrosine phosphatase, receptor type, F): ISO from CTD PMID:25756049
- Pycard (PYD and CARD domain containing): ISO from CTD PMID:26935421
- Raf1 (Raf-1 proto-oncogene, serine/threonine kinase): ISO from CTD PMID:25756049
- Rxra (retinoid X receptor alpha): ISO from CTD PMID:25756049
- Ryr2 (ryanodine receptor 2): ISO from CTD PMID:26928227
- S100b (S100 calcium binding protein B): ISO from CTD PMID:28377727
- Sdc1 (syndecan 1): ISO from CTD PMID:27032653
- Sema4f (semaphorin 4F): ISO from CTD PMID:25756049
- Serpina4 (serpin family A member 4): ISO from CTD PMID:23056237
- Setd2 (SET domain containing 2, histone lysine methyltransferase): ISO from CTD PMID:26928227; ISO PMID:27834213
- Setdb1 (SET domain bifurcated histone lysine methyltransferase 1): ISO from CTD PMID:26928227
- Sf3b1 (splicing factor 3b, subunit 1): ISO from CTD PMID:26928227
- Shbg (sex hormone binding globulin): ISO from CTD PMID:28377727
- Slc22a5 (solute carrier family 22 member 5): ISO from CTD PMID:25756049
- Slc2a1 (solute carrier family 2 member 1): ISO from CTD PMID:22784439
- Smarca2 (SWI/SNF related BAF chromatin remodeling complex subunit ATPase 2): ISO from CTD PMID:25756049
- Sod2 (superoxide dismutase 2): ISO from CTD PMID:20617513
- Tbl1xr1 (TBL1X/Y related 1): ISO from CTD PMID:25756049
- Tf (transferrin): ISO from CTD PMID:26818092
- Tfdp2 (transcription factor Dp-2): ISO from CTD PMID:25756049
- Tgfb2 (transforming growth factor, beta 2): ISO from CTD PMID:25756049
- Tnfrsf8 (TNF receptor superfamily member 8): ISO from CTD PMID:23056237
- Tp53 (tumor protein p53): ISO from CTD PMID:26928227; ISO from CTD PMID:37441092
- Traf7 (TNF receptor associated factor 7): ISO from CTD PMID:26928227
- Txn1 (thioredoxin 1): ISO from CTD PMID:27032653
- Ulk2 (unc-51 like autophagy activating kinase 2): ISO from CTD PMID:26928227
- Vim (vimentin): ISO from CTD PMID:22784439
- Wnt3 (Wnt family member 3): ISO from CTD PMID:25756049
- Wt1 (WT1 transcription factor): ISO from OMIM; ISO from ClinVar PMID:10094551; ISO from CTD PMID:22784439
- Wwc1 (WW and C2 domain containing 1): ISO from CTD PMID:25756049
- Xrcc1 (X-ray repair cross complementing 1): treatment, ISO PMID:22982660

Further genes annotated to more specific terms (20):
- Smo (smoothened, frizzled class receptor)
- Chrna7 (cholinergic receptor nicotinic alpha 7 subunit)
- Slc7a5 (solute carrier family 7 member 5)
- Mir193a (microRNA 193a)
- Birc5 (baculoviral IAP repeat-containing 5)
- Lats1 (large tumor suppressor kinase 1)
- Birc7 (baculoviral IAP repeat-containing 7)
- Kdm6a (lysine demethylase 6A)
- Ezh2 (enhancer of zeste 2 polycomb repressive complex 2 subunit)
- Emx2 (empty spiracles homeobox 2)
- Xiap (X-linked inhibitor of apoptosis)
- Csf1r (colony stimulating factor 1 receptor)
- Il7r (interleukin 7 receptor)
- Ncoa2 (nuclear receptor coactivator 2)
- Mlh1 (mutL homolog 1)
- Rad21 (RAD21 cohesin complex component)
- Mecom (MDS1 and EVI1 complex locus)
- Mir192 (microRNA 192)
- Lats2 (large tumor suppressor kinase 2)
- Mir200b (microRNA 200b)

Identifier: DOID:1790
Synonyms: advanced malignant mesothelioma; asbestos-related malignant mesothelioma; diffuse malignant mesothelioma; malignant tumor of mesothelium; MESOM; somatic mesothelioma
Parent terms: is a squamous cell carcinoma; is a Mesothelioma; is a Lung Neoplasms
Child terms with annotated genes: peritoneal mesothelioma (4); sarcomatoid mesothelioma (1); malignant pleural mesothelioma (20)
